GO term: T-helper 17 cell lineage commitment
Species: Xenopus laevis
Database: Gene Ontology annotations
Description: The process in which a CD4-positive, alpha-beta T cell becomes committed to becoming a T-helper 17 cell, a CD4-positive, alpha-beta T cell with the phenotype RORgamma-t-positive that produces IL-17.
Identifier: GO:0072540
Synonyms: T-helper 17 cell fate commitment; Th17 cell lineage commitment; Th17 fate commitment
Parent terms: is a T-helper cell lineage commitment; part of T-helper 17 cell differentiation
Aspect: biological process
Evidence codes: ISS sequence or structural similarity

Genes annotated directly (1):
- batf.L (basic leucine zipper transcription factor, ATF-like L homeolog): acts upstream of or within, ISS
